# PMC10537991__F4

Organism: Homo sapiens
Source: Harmonizome dataset PFOCR Pathway Figure Associations 2024
Set type: pathway
Association: protein-pathway associations extracted from figures in published literature
Measurement: association by literature curation

Quantitative Differences in Rumen Epithelium Proteins in Lambs Fed Wheat, Perennial Wheat, or Perennial Wheat plus Lucerne (Pathway Figure Optical Character Recognition, )

Genes (14):
ACAA2, ACADS, ACADSB, ACSF3, CBR4, HACD2, HADH, HSD17B8, HTD2, IDH3B, MCAT, MECR, OXSM, TECR

Study: PMC10537991
Link: https://pfocr.wikipathways.org/figures/PMC10537991__F4.html
